microRNA set: CSRP1
Species: Homo sapiens
Database: miEAA, NPInter mature

microRNAs (71):
- hsa-miR-518d-3p
- hsa-miR-200a-5p
- hsa-miR-3190-5p
- hsa-miR-3150a-3p
- hsa-miR-1225-3p
- hsa-miR-4268
- hsa-miR-518c-3p
- hsa-miR-4281
- hsa-miR-106b-3p
- hsa-miR-34a-3p
- hsa-miR-519e-3p
- hsa-miR-1260b
- hsa-miR-518b
- hsa-miR-190a-5p
- hsa-miR-4299
- hsa-miR-608
- hsa-miR-488-3p
- hsa-miR-612
- hsa-miR-491-3p
- hsa-miR-627-5p
- hsa-miR-576-3p
- hsa-miR-515-3p
- hsa-miR-200a-3p
- hsa-miR-326
- hsa-miR-574-3p
- hsa-miR-3184-3p
- hsa-miR-505-3p
- hsa-miR-141-3p
- hsa-miR-1909-3p
- hsa-miR-3165
- hsa-miR-423-5p
- hsa-miR-939-5p
- hsa-miR-3139
- hsa-miR-642a-5p
- hsa-miR-1827
- hsa-miR-190b-5p
- hsa-miR-1260a
- hsa-miR-1266-5p
- hsa-miR-518f-3p
- hsa-miR-3151-5p
- hsa-miR-103a-2-5p
- hsa-miR-1224-3p
- hsa-miR-1182
- hsa-miR-518a-3p
- hsa-miR-148a-3p
- hsa-miR-539-5p
- hsa-miR-363-3p
- hsa-miR-711
- hsa-miR-548d-3p
- hsa-miR-1261
- hsa-miR-367-3p
- hsa-miR-423-3p
- hsa-miR-330-3p
- hsa-miR-193a-3p
- hsa-miR-4297
- hsa-miR-1302
- hsa-miR-3154
- hsa-miR-708-3p
- hsa-miR-3127-5p
- hsa-miR-1207-3p
- hsa-miR-3153
- hsa-miR-3175
- hsa-miR-1265
- hsa-miR-431-3p
- hsa-miR-4308
- hsa-miR-664a-3p
- hsa-miR-3183
- hsa-miR-940
- hsa-miR-194-3p
- hsa-miR-4254
- hsa-miR-665
